GO term: leukotriene B4 receptor activity
Species: Rattus norvegicus
Database: Gene Ontology annotations
Description: Combining with leukotriene B4, LTB4, to initiate a change in cell activity. Leukotriene B4 is also known as (6Z, 8E, 10E, 14Z)-(5S, 12R)-5,12-dihydroxyicosa-6,8,10,14-tetraen-1-oate.
Identifier: GO:0001632
Parent terms: is a leukotriene receptor activity
Aspect: molecular function
Evidence codes: IBA biological aspect of ancestor; IEA electronic annotation; ISO sequence orthology

Genes annotated directly (2):
- Ltb4r (leukotriene B4 receptor): enables, IBA; ISO
- Ltb4r2 (leukotriene B4 receptor 2): enables, IBA; IEA; ISO
